Organism: Mus musculus (genes given as human orthologs)
Source: Harmonizome dataset Allen Brain Atlas Adult Mouse Brain Tissue Gene Expression Profiles
Set type: tissue
Association: gene-tissue associations by differential expression of gene across tissues
Measurement: gene expression by in situ hybridization

High expression (856):
CAMKK1, MAP3K4, KCTD4, TFIP11, CYTH1, RHOB, RPL22, AUTS2, SNRNP40, PCDH20, EHD3, SH3GL1, RLF, BTBD3, PGBD5, HNRNPAB, TRRAP, C21orf91, RFX3, PSMC3, PPFIA2, ELK1, RPL7, CDH9, TASOR,
PCGF6, TDO2, DHX33, SLC39A6, ANXA11, EPHA7, IL1RAP, PRDM5, CHTF8, DGKH, PIP5K1B, QRICH1, IPPK, HEBP1, CPOX, IL1R1, AK5, KCNJ6, MMD2, LCT, KBTBD7, NTNG2, EDEM2, TNRC6C, RNF19A,
GLIS3, MFAP3, CRLF1, PAQR9, TNR, MIB1, PROX1, YIPF1, DOCK10, COX20, GSE1, ROGDI, C2CD5, CLSTN2, WASF1, ORAI2, SPNS2, SLTM, ZFP90, DSP, CAMK2B, SYNCRIP, NUP188, RBM15, KCNG3,
CLOCK, CCDC85A, KIFBP, CDK14, C1QL2, LRRTM4, MRTFA, VPS13C, SLC35F3, NMT1, AKT3, GMPPA, BTBD9, NCOR1, ELFN2, SMOC2, MAP2K1, RPS15A, GGA1, NFIB, FOXK1, ERC2, SPATA2, ZMYND11, SIRAL2,
ISLR2, CYS1, NHSL1, NSD3, TNIK, PSME3, RRAS2, MAPK3, RASAL2, ABI1, MTMR12, FAT4, MPV17, PITPNM2, TNKS2, SORBS1, CARMIL1, AGO1, CUL9, VCF1, SMAD3, LINGO2, TELO2, SKIC8, TLE1,
NCOR2, FHIP1A, MAP3K2, CPSF6, PORCN, MTFR1L, EIF3E, CDK12, NOP58, IQGAP2, FYN, PLEKHA2, STXBP6, MINDY3, SIPA1L3, PABPC1, EIF4E3, LRATD1, SEMA5A, KLF13, GRIN2A, NAA40, EDC4, LIN7C, HDAC1,
ZHX2, ADAMTS17, FAM135B, CNNM1, ARRB2, DPH1, ZFPM2, MYCL, GPC4, TRPC6, KAT7, OGA, MATR3, SLC4A7, SRSF10, ABR, LGI1, CLVS2, FBXO41, ACTR3, COG4, CFP, LYST, PLPPR4, CERS6,
CTTN, KDM7A, SLC44A5, RETREG2, IP6K1, RAB3IP, RBM22, RIPOR1, ABCE1, RPS10, TNFRSF25, UNC5A, RNF114, MTMR1, MTA2, SERBP1, KCTD13, EHD1, STIM2, NBEA, RAB2A, CIITA, XPR1, RBM12B, ELP2,
CBLB, TFF1, GLO1, DAGLA, NT5C1A, TSC2, CCBE1, PIK3R2, SLC26A4, MSL2, SNTB2, TCP11L2, NR3C2, NCOA1, RAB11FIP2, SLC7A14, GNG10, ZKSCAN1, SPIN1, GALNT17, AMER3, ZNF646, FBXO34, PIM2, FAM220A,
MPDZ, JPH1, RAP2A, STXBP5, HAUS5, CACNG8, NLGN3, RALGAPA2, DAPK1, SH3BP5, MMP16, ABI2, CNBP, SEC23IP, SNTG1, RPS17, POLR2A, TRIM44, SDCBP, ST7, WNT7B, CERS1, PCDH19, CTDSP2, SMARCAD1,
KCTD6, MICALL1, SAFB2, FBXW11, ST6GALNAC3, PAPOLG, TMED9, CRISPLD1, UBE2E2, DERL1, STX6, NFIX, AHCYL2, PABPC5, PPP1R1A, CDC23, SP3, XRN1, ZNF189, CFAP90, ARHGAP39, NGF, PIK3CB, SHISA6, WDR13,
RASL10A, PER3, NME7, CYP7B1, ZNF292, CACNA1H, ARHGEF25, MTA1, FAM163B, LRFN2, SEC11A, EPHA4, PRDM2, BMS1, TOR2A, ZSWIM8, PYGO1, GPC2, CSTF2T, PLEKHG5, CBX6, TADA1, RACK1, SF3B3, PTPRA,
ACAP2, GABRB3, CMIP, ATP13A1, EID1, KPNA4, NAA35, ITGA7, CSTF1, FYCO1, LRP1B, RAB8B, SLC30A3, CDC42SE2, PPP6R3, IQCC, STOX2, SYT17, NSUN7, RHOT2, RAMP1, RPL4, MAP3K12, HNRNPK, MAPK7,
ECHDC2, GPD1, MRPL11, GGT7, ARSB, MTDH, SUZ12, WDR19, IFT20, CTDNEP1, CBFB, NET1, RNF10, CNKSR2, ZNF148, LUC7L2, ADD2, HTR4, STAG1, TCF20, RAPGEF5, SYNPR, NTF3, TENT4A, FOXO1,
MED13, RNF4, PDCD4, DARS1, SYCE2, ABHD17C, NSMF, SPTBN1, DDHD2, MTG2, PDZD8, PDE4DIP, EIF4A1, RAPGEF2, ZSWIM4, DSCAML1, NOCT, PCMTD2, MED25, SGSM2, PRR29, RCHY1, ROBO3, SOWAHA, TUBGCP2,
UPF1, CSNK1G1, GTF2A1, GFOD1, FLAD1, TAB2, MED12L, PPP1R10, NRP1, CXCL12, ZNF668, SNRPD1, MRI1, SLIT3, SENP3, CDC26, ATP13A3, TAOK1, KPTN, NR4A3, LIN37, NOTCH1, UBA2, TIA1, ACVR1,
HCFC2, SIAH1, MCM6, SCN3B, GDF1, TYK2, TOMM34, RPRD1A, TTC5, FAM216A, SYT14, DLG3, ATP6V1D, YTHDF1, CTSA, ZRANB1, EGLN1, SLC66A2, POMGNT1, B4GALT4, TAFA2, SREK1, ATXN7L1, POLG, TRIT1,
ZEB2, UHRF2, TUB, ZBTB16, ETF1, SOBP, LONRF3, NADK, TOR1A, H2AC4, MAS1, RIMBP2, DAB1, ZNF106, BTAF1, H2BC4, INTS10, UBE2G2, C8orf34, KLHL3, GRIN2B, SLC36A2, DIMT1, NVL, SFSWAP,
DCC, AK4, SLC6A15, RPS2, GNG2, ASPHD2, PSMA1, DEUP1, MTERF4, UBE2B, NCOA3, GPD2, CADM2, NPRL3, DLG4, NRG2, JPT1, CTTNBP2NL, SIPA1L2, ING4, SLC29A4, TIPE3, ORC6, PRICKLE2, NPTX1,
FERRY3, RPS14, CHST15, CAMTA2, GNAQ, SLC25A51, TTC13, DYRK1B, MICAL2, SRI, KCNS2, ARHGAP20, ADCY1, SHPRH, TPST1, RPL11, POLR2G, FAM117B, MRPL53, INTS6, CDK9, NFIA, KMT2C, HSF1, DOT1L,
RECQL5, KCTD12, PCNX1, PPP1R13B, SEC14L2, TRIM11, PIP5K1A, SLC16A7, GATB, RHPN2, SKI, DDX18, MARK2, ADAMTS20, HNRNPM, KSR1, ELMO2, MAZ, H2AC25, CDADC1, ZNF644, SSU72, TM9SF3, CEL, CELF3,
B9D2, JRKL, PDIA3, CDON, YPEL4, SKIC2, GABRR2, DCPS, BOP1, GOLGA2, SSNA1, ST18, ZBTB20, THAP11, DBN1, ACIN1, FOXRED2, PHYHIPL, VPS13B, THBS3, PSPC1, ARAP2, BABAM2, MCU, NCALD,
PHIP, CCDC66, RNF182, KDM5B, EI24, GABRA5, SPATA13, ZC3H3, PARP1, CBFA2T3, MBD2, RAB40B, WDR26, KIF1C, OTUB2, RTF2, RBM10, UBALD1, ANKS1B, ADNP, RNF126, PCCB, TIMM13, DCAKD, SPSB1,
DENND2B, DGKD, CSTF3, VSTM2B, FAM167A, PALMD, SF3B2, YME1L1, EXOC4, FAM131A, RANBP6, RPS7, PCSK5, CRTC1, PPP1CB, SRSF6, EIF3M, SETD2, EPN2, SUSD4, LRRN2, BCLAF1, MTMR3, CIPC, CD109,
LHFPL2, TRPS1, EML5, FGF17, CD8A, MMD, CACNA1D, PARP6, PDPK1, KDM2A, ZC3H11A, FGF13, NUP62, PPIB, RNF167, CLK4, PABIR1, MITD1, FAAH, GSPT1, TRMT61A, ZNF277, GATAD2B, GRIA2, EXD2,
UXS1, SLK, DKC1, WDR82, SERTM1, RSF1, GTPBP1, IP6K2, PFAS, OLFM4, BDNF, RPL18A, HNRNPU, MICU1, COLGALT1, CCDC43, PWWP2A, MRPL3, GRIK2, SPINK8, DPM1, CSNK1A1, ZNF652, BCL7A, COMMD3,
NCAPD3, NSMCE3, SHC2, NEU1, ZNF597, FAM114A2, SSB, TRPM3, GPBP1, ZNF672, PPP1R17, PTPRO, MRPL30, USP12, MORC3, ARPC3, ENC1, TOPORS, ZFR2, RNF169, MYEF2, ARPC2, SMAD4, PTCHD4, CEP85,
SMARCD2, CPEB1, LUC7L3, PCDHGA4, SYN2, CMTM8, ANKRD46, NASP, ZHX3, SPG21, SRCAP, SEPTIN5, CA12, RPS12, WBP11, EMG1, HERC1, PDS5A, FBXW4, ST6GALNAC6, CHRD, ARFGAP1, IST1, FAM32A, SYBU,
MBTPS2, CEMIP, PBX2, BAG4, OGFRL1, GABPB2, HABP2, MYO5B, CBL, OVCA2, PKIA, KIRREL3, NUDT13, BORCS5, ITCH, WDR77, WIPI2, ARPC1A, TMEM150C, WDR12, SDCCAG8, U2AF2, ACTL6B, PKP2, KCNIP2,
ARID1B, NPY2R, TGFB2, P4HA1, TTC28, PI16, SUGP2, ARF3, TPRG1, GRIA1, FOXN2, ZMYM4, CNOT6L, LMAN2L, SBF2, AP3B1, COQ8A, DIDO1, ACOT2, FOXG1, AGAP2, DSTYK, DHRS7B, DDN, KAT6A,
PHF21A, CPSF7, RPTOR, CRKL, THYN1, STARD13, UBE2D1, PGAM5, CCDC51, TARDBP, BANP, SLC9A2, NDUFAF3, DCAF7, HMGN1, AP5Z1, SEC24D, EYA1, C11orf68, ZGPAT, XPA, ZNF512B, LATS2, LZTS3, NEURL1,
TMEM131L, RPS6KB1, NUP107, LRRC57, PCDHGA1, CNRIP1, PALM, IFT46, PPP6R1, XRN2, OR10J5, UQCR11, C8A, SMYD5, MEAF6, CHMP2B, H2BC17, PCDHGA5, CDK11A, KIAA0232, NT5DC3, EZH1, CD40, HSPA2, BRD2,
KCTD5, TMEM200A, CNIH2, FKBP5, GPRIN1, HPCA, DNAJA4, FMN2, KDM4C, TRIAP1, TIAM1, ZNF445, SNX2, CSNK2A1, DNAJC14, NUP93, SF3B1, GRIK5, PCDHGB2, SEC14L1, SLC25A16, DGKG, COPZ1, PSCA, MMGT1,
SEC61A1, MFSD2A, FRY, RAD52, UTP4, MLST8, ACOT13, OSTM1, PLPPR1, PRRC1, TBP, RSL24D1, EFHB, SIKE1, MGAT3, SYT7, PKD2, ZC3H4, WDFY1, CLP1, SEC23A, TMEM108, SSX2IP, FAM133B, EIF3L,
PRRC2B, C1RL, SBF1, NUP85, MAP2K7, DIXDC1

Low expression (654):
EPB41L3 FKBP6 NTRK2 MICAL3 SORCS1 MT-ND3 RTL8B DNAH14 GRM3 PDE6D ASTN2 OMG KCNT1 FLYWCH2 STMN2 FAM219B APP ABCA2 SPOCK2 RIMS2 LGMN RAP1GDS1 PTN IGSF21 GHDC
STXBP1 CPE SLC30A9 MAP6 APC2 IFNAR1 APBB1 ADAMTS4 CDH18 GOT1 P2RY14 FAM20C ANKRD2 HOXD8 PODXL2 GRIA4 GAP43 PAX7 HIP1R RASSF2 CLSTN3 SCRN1 DMAC2 FGF12 SDF2
TMEM94 CDS1 TRAF5 RIPPLY3 CHRM2 PLP1 CHD6 TAS2R41 NTM PAIP2B NCAPG RCAN2 HOXC6 CCDC81 NDN MCF2 HSPA4L CNTFR BSG DCT HLX SCG5 TCF25 P3H4 COL24A1
CDHR3 STMN3 NAP1L2 CHGA ZNF595 SEZ6L2 ENPP2 SERPINE2 OLIG2 CER1 MMP27 AIRE EFNA5 FBXO3 BCAP31 SCP2D1 NR5A1 LOC81691 REEP5 MMRN2 NHERF2 DRC4 GFI1 HHATL GABRA3
LAMP1 MRGPRX2 HABP4 FLII SIRT2 ARL2 KAZN PIK3C2B TIFA KIF5A DCAF12L2 NDUFA6 DENND2C WHRN FBXO2 UGP2 HAGHL GNPDA2 COL16A1 VPS37A BCL2 NAP1L5 CDH7 SRGAP2 HOXD9
COX6B1 SMPD1 ATP2A2 SLC25A3 UTRN LHX9 HS6ST2 EML1 TCEAL7 PIGZ CADM4 OGFOD3 ITPR3 TPH1 GOT1L1 DPYS CST9L CNIH1 NTF4 PLLP ATP8B2 ATF4 HDAC11 UBR4 BMAL1
S100A6 SCNN1G TRIM66 IFT27 C4orf33 LANCL1 LRRC8A NDUFC2 CAMKMT SULT4A1 PEX2 LGR5 TMEM45A EIF4G2 ATP6AP2 FANCD2OS GOLGA4 FOXD2 IL36R PRUNE2 CDYL2 FBXO44 SIK3 TMEM185A ARHGEF12
SLX4IP ANKFN1 DMRT3 CNGB3 ANAPC2 CORO2A MAPK6 SCAMP3 RNF138 RABAC1 RORC CKB CTSB RND1 SLC9A1 GNG11 ETNK2 PEX5L SARS1 NOC3L PIP4P1 TRPM2 ATP1B3 CLEC4A NUDT7
COX6A1 KIAA0930 PPP3R2 VTA1 MAPK12 PAK1 FKBP2 DNAAF9 TMEM163 AANAT FNBP1 VGF PLD1 PTPRM ANGPT1 MARS1 ISG15 ATG16L2 CCL1 CACNA2D2 GLRB ART3 SPOCK1 SLC25A11 SMC1B
ZDHHC9 SH2D1B MYH14 KRT26 TLX2 NSUN6 TSPYL4 ORMDL2 NUDT18 DYNC1I1 SPMIP9 POLD4 ALG14 SNURF HMGB4 ABCA3 MACROH2A2 GPR143 ANK1 NCOA7 CHCHD10 SERPINA5 HSPA5 DRAM2 DDHD1
EPPK1 MYOT C1orf146 BRDT LITAF CUX2 SEMA6A FKBP11 HGF RNF152 SLC20A1 PPWD1 ADGRG2 ZNF385A YARS2 SESN3 TTC39A HSF4 LRP3 MAT1A TINAG GLB1L CASKIN2 LY96 ASB10
LIMS1 THTPA CDC42EP3 ADSS1 ANXA4 ELOVL1 MCRIP2 KLF7 NRSN2 KIAA0513 RESP18 ITGB4 GAS6 ATP6V1C1 ETFRF1 TSC22D1 ETHE1 UPK3B BHMT2 GPX4 RALGDS OR4K1 PLK3 SYTL2 TFPI2
PACC1 RBM19 LIPE BLVRA MYH7 CAMSAP3 PLCB4 PLEKHB2 ZDHHC19 DNAJC21 ITGA2B FDPS WDFY3 NDUFS1 TUBA1B C16orf54 SERPINI1 SLC5A12 NMUR1 LRRC27 ARHGDIG DYNLT5 CLCN6 EPM2A FGF6
SLC8A3 KIFC2 TRAPPC4 RNASE6 FAM111A DUSP10 SLC16A5 SHC3 NDUFB8 ABCC12 ELAVL2 PLB1 OSER1 SLC12A3 ATP5MF TMEM63A PRKCA CA8 ABHD11 RHOG SGSM1 LOC728392 IRX3 KANK1 CUL5
ENTPD1 EHF KLHDC2 MTMR7 TTLL1 DYNC1LI2 MATN3 KIF1A KGD4 BBC3 POLK GALNT12 ADAMTS16 PPP2R5B SLC13A1 MOK SMARCD3 HOXA5 ABCB9 VDAC1 AGTR1 SACK1B TMEM97 GTF2IRD1 SCYL1
CFAP263 ABHD8 LRRC1 SYCE1 SEMA3A RRAGC BPGM ITGA10 ENPP6 BNC2 ACLY LPIN1 ACHE C8orf82 REEP1 FXN FAM174C ACAP1 BRD8 NUDT4 TBC1D4 SYNGR1 PLCD4 WWOX OPRL1
CNTNAP2 MOGS TNFAIP3 CABCOCO1 ADAMTSL2 MRGPRD NYNRIN VEGFA SPATA16 CUL4B CTSV GPR174 BMP10 JAM3 RAP1GAP PBX3 FHOD3 SLC40A1 ZNF639 GOLT1B ALMS1 DPP10 CD1D TMEM65 DNLZ
IGFBPL1 ACSL5 MTAP MDH1 EEIG1 MDGA1 SLC23A2 HDAC5 TXN CRABP1 SCN9A LRRC49 SLC27A4 CD81 TEX12 AOC3 ENTPD3 HES6 UBAP2 RUSC2 CEP170B CATSPER2 AICDA FFAR4 STMN4
RND3 DUSP26 TEAD4 PROKR2 SEPTIN4 CSTF2 RANGAP1 HELB DAD1 ZDHHC12 GNL3L IER3 GIMAP8 VEGFB EFCAB14 RCN2 SPTLC2 SMAD7 SSPOP GPR6 CLDN7 DNAJB12 SZRD1 TMEM41B PI4K2A
PITPNM1 SLC7A10 DNAAF11 CMA1 SPP1 IDO1 ATXN2 BRSK1 NCOA2 EFHD2 OAS2 MYO10 SOX10 ECSCR MEP1B MEGF8 PPARGC1A CTNNA3 VCP SCARB2 MBP DPP4 ZNF208 MYOM3 NHS
ADORA3 LNPEP ARRB1 YWHAZ PDCD11 SGSM3 DLX1 SPATA22 ADAM23 HIVEP1 SMIM14 PSAP LEPROTL1 PLCXD2 GPR156 GBP6 TSC22D4 KCNJ14 TMEM273 PFKP APLP2 ADAMTSL3 APBB3 PADI4 PGAM1
SPACA4 CDHR2 DCK PRAP1 GRTP1 ARHGEF15 FGF19 EVL ARHGEF10L ERP27 ADAMTS10 RASA4 TUBA3E CAPZA3 XPNPEP2 JUP P2RY2 CYP4F8 MAP3K9 KANK4 LNPK SMURF1 S100A10 TSPAN12 TCF21
VAT1L TMEM50B NDRG2 AMOTL1 MSLN AFAP1L1 TMCC2 DEPTOR HES7 ARL8A BSCL2 DNAJC15 BDKRB2 SLC4A3 CRISP2 LYPD4 BEGAIN FBLN7 ARL4C ANGPTL2 CCDC136 MAGEE1 PAFAH1B1 LRRC26 GIPC2
NME5 MMP1 PTGFR BEND5 GARNL3 GHRL KLC1 BFSP1 BNIP3L BRINP3 CD48 SF3A1 MAPT RASGRP2 PLK4 SOD1 CHIC2 CD99L2 CEACAM19 CD180 S100B INSL6 VWA5B2 GMNN GABRQ
RGS7 LMTK1 MAB21L1 SH3PXD2B PACS2 EIF2B3 ARHGAP26 UNC5B INPP5F FA2H SFMBT2 ELP3 STK33 SAMD4A F11R SH2B2 CADPS ITFG1 ZNF175 MMP20 YIF1A CLPTM1 MBIP CFAP20 CCNO
SPAG11B FANCM NOVA1 GARIN2 HDAC3 PDLIM7 AURKAIP1 IFT172 QKI CPA4 ARFGEF2 PSMA7 OR6F1 GPX5 GPR153 PSTPIP1 RAP2C PNMA5 GEM DNAI7 NOL12 ZNHIT1 YDJC GABRR1 DNAJC8
ACP7 AKAP6 ETNK1 ESPL1

Gene set: Dentate gyrus, granule cell layer
Granule cell layer is also called the DG principal cell layer. This one of the three layers of dentate gyrus that lies deep to the molecular layer and is made of densely packed layer that is four to eight granule cells thick. (Uber Anatomy Ontology, UBERON_0005381)
